SOX2
Homo sapiens, Harmonizome dataset Pathway Commons Protein-Protein Interactions

SRY (sex determining region Y)-box 2. This intronless gene encodes a member of the SRY-related HMG-box (SOX) family of transcription factors involved in the regulation of embryonic development and in the determination of cell fate. The product of this gene is required for stem-cell maintenance in the central nervous system, and also regulates gene expression in the stomach. Mutations in this gene have been associated with optic nerve hypoplasia and with syndromic microphthalmia, a severe form of structural eye malformation. This gene lies within an intron of another gene called SOX2 overlapping transcript (SOX2OT). [provided by RefSeq, Jul 2008] (NCBI Entrez Gene Database, 6657)

Link: http://www.ncbi.nlm.nih.gov/gene/6657
Set type: interacting protein
Association: protein-protein associations from low-throughput or high-throughput protein-protein interaction data
Measurement: association by data aggregation

Genes (333):
ACTL6A, AHCYL1, AKAP11, ALX4, AMOTL2, ANAPC1, ANAPC2, ANAPC4, ANAPC5, ANAPC7, ANP32A, ANP32B, ANP32E, ARHGAP1, ARID1A, ARID3A, ARID3B, ARID5B, ARMC8, ASCC3, ATP5F1A, BAG2, BAG3, BAG5, BAZ2B,
BMI1, BOD1L1, BRD8, BRIX1, C1QBP, CALR, CAPN2, CBX2, CBX4, CCN1, CCNT1, CDC23, CDC26, CDC73, CDK1, CDK11A, CDX1, CHAF1B, CHD3, CHD4, CHD6, CHD7, CHD8, CHD9, CLOCK,
CNOT3, CNP, COPS3, CORO1B, CSNK2A2, CTBP1, CTBP2, CTNNB1, CTNND1, CTR9, CUL7, CUL9, CUX1, DAP3, DCAF1, DDX39A, DNAJA1, DNAJA2, DNAJB6, DNM1L, DOCK7, EHMT2, ENOX2, EP400, EPAS1,
EPS8, ETV3, ETV6, FERMT2, FGF4, FOXC1, FOXK2, FOXP4, FZR1, GATAD2A, GATAD2B, GCN1, GID8, GLI3, GLIS3, GPC4, GPN1, HDAC1, HDAC2, HDAC3, HOXA5, HSD17B10, HSPB1, ILK, IMPDH2,
INTS1, INTS11, INTS14, INTS2, INTS3, INTS7, INTS9, IPO4, IPO5, IPO7, IQGAP3, IRF2BP1, JUND, KCMF1, KCTD5, KDM6A, KDM6B, KLF4, KNL1, KPNA4, LARP1, LAS1L, LEO1, LGALS3BP, LONP1,
LOX, LSM2, LSM3, LSM6, MACF1, MAEA, MAGEC1, MAGEC2, MAGED2, MBD2, MBD3, MDN1, MECOM, MECP2, MED22, MEIS2, MEPCE, MFAP1, MIER1, MKLN1, MLF2, MMS19, MRPL1, MRPL12, MRPL15,
MRPL39, MRPL4, MRPL41, MRPL9, MRPS22, MRPS26, MRPS35, MRPS9, MSI2, MSL1, MSL3, MTA1, MTA2, MTA3, MTREX, MYC, MYEF2, NAA38, NAP1L4, NCAPD2, NCOR1, NCOR2, NFIB, NIP7, NOL9,
NOM1, NR5A1, NUP214, NUP93, OLA1, OSBPL11, PAF1, PARVA, PATZ1, PAX6, PBX2, PELP1, PFKP, PHC2, PHC3, PIAS1, POLR2C, POP1, POU2F1, POU5F1, PPIH, PPP2R5C, PPP2R5D, PPP6R1, PRKAR1A,
PRKAR2B, PRKCI, PRPF4, PWP1, QSER1, RAD23B, RAE1, RALY, RANBP10, RANBP9, RANGAP1, RBBP4, RBBP7, RBM15, RBM4, RBM7, RFX1, RFX3, RMND5A, RMND5B, RNGTT, RNH1, RPP30, RUNX1, RUVBL1,
RUVBL2, SALL1, SALL2, SALL3, SAMD4B, SAP130, SART3, SCFD1, SCYL2, SEC16A, SENP3, SEPSECS, SET, SETD2, SETD7, SGO2, SHCBP1, SIN3A, SIN3B, SLFN11, SLFN5, SMARCA2, SMARCA5, SMARCB1, SMARCC1,
SMARCC2, SMARCD1, SMC2, SMC3, SMG6, SOX5, SOX6, SOX8, SP2, SPEN, SRP54, SRP68, SRP72, SRSF4, SSB, SUGP2, SUPT16H, SUPT5H, TAF2, TAF6L, TBL1XR1, TBX3, TCF12, TCF3, TEAD1,
TENT2, TEX10, THBS1, TIA1, TIAL1, TNPO1, TNPO3, TNRC18, TP73, TRERF1, TRIM26, TRIM33, TSHZ3, TSPYL1, TUBA1A, TUBA4A, TUBB2A, TUBB3, TUBB8, TUBG1, TUT1, TWIST1, UBR4, UBR5, USP15,
USP24, USP34, USP7, USP9X, UTP14A, VPS33A, WDR26, WDR3, XPO1, XPO4, XPO5, XRCC5, YPEL5, YWHAZ, ZBTB10, ZBTB5, ZBTB7A, ZCCHC8, ZDBF2, ZEB1, ZEB2, ZFHX4, ZMYM2, ZMYND8, ZNF24,
ZNF281, ZNF384, ZNF462, ZNF536, ZNF609, ZNF644, ZNF687, ZNF787
